GO term: SMN-Gemin2 complex
Species: Homo sapiens
Database: Gene Ontology annotations
Description: A protein complex that contains the survival motor neuron (SMN) protein and Gemin2; may form the stable core of the larger SMN complex.
Identifier: GO:0034718
Parent terms: is a RNA polymerase II transcription regulator complex; is a Sm-like protein family complex
Aspect: cellular component
Evidence codes: IDA direct assay

Genes annotated directly (1):
- GEMIN5 (gem nuclear organelle associated protein 5): part of, IDA PMID:19377484
